# InVitro_Haouzi10_14genes

Organism: Homo sapiens
Source: GeneSigDB
Tissue: In Vitro
Study organism: Human
Platform: affy_U133Plus2
Source paper: PMID 20042535, TableS2a1

Supplemental Table S2. List of chemokine (A) genes significantly modulated during the endometrial receptivity in natural cycles and their fold change in stimulated cycles. Some of them are not significantly modulated in stimulated cycles (-) either under GnRH agonist long than antagonist protocols.

Genes (13):
- CXCL12 (C-X-C motif chemokine ligand 12)
- CCL14 (C-C motif chemokine ligand 14)
- CCL18 (C-C motif chemokine ligand 18)
- CXCL16 (C-X-C motif chemokine ligand 16)
- CXCL13 (C-X-C motif chemokine ligand 13)
- CXCL1 (C-X-C motif chemokine ligand 1)
- CXCL14 (C-X-C motif chemokine ligand 14)
- CCL8 (C-C motif chemokine ligand 8)
- CCL21 (C-C motif chemokine ligand 21)
- CCL4 (C-C motif chemokine ligand 4)
- CXCL5 (C-X-C motif chemokine ligand 5)
- CCL2 (C-C motif chemokine ligand 2)
- CXCL6 (C-X-C motif chemokine ligand 6)
